SUMO binding
Homo sapiens, Gene Ontology annotations

Binding to the small ubiquitin-like protein SUMO.

Identifier: GO:0032183
Parent terms: is a ubiquitin-like protein binding
Child terms with annotated genes: SUMO polymer binding (6)
Aspect: molecular function
Evidence codes: IBA biological aspect of ancestor; IDA direct assay; IEA electronic annotation; IMP mutant phenotype; IPI physical interaction

Genes annotated directly (11):
- CBX4 (chromobox 4): enables, IDA PMID:20176810; IBA; IEA
- HABP4 (hyaluronan binding protein 4): enables, IDA PMID:28695742
- HERC2 (HECT and RLD domain containing E3 ubiquitin protein ligase 2): enables, IDA PMID:22508508
- PELP1 (proline, glutamate and leucine rich protein 1): enables, IMP (has input SUMO2) PMID:27814492
- PML (PML nuclear body scaffold): enables, IPI with SUMO1 PMID:17081985
- SERBP1 (SERPINE1 mRNA binding protein 1): enables, IDA PMID:28695742
- TDG (thymine DNA glycosylase): enables, IPI with SUMO1 PMID:15959518; IEA
- TOLLIP (toll interacting protein): enables, IEA
- UBA2 (ubiquitin like modifier activating enzyme 2): enables, IPI with SUMO1 PMID:15660128
- USP25 (ubiquitin specific peptidase 25): enables, IPI with SUMO1 PMID:18538659; IBA
- USPL1 (ubiquitin specific peptidase like 1): enables, IDA PMID:22878415; IEA; IBA

Complexes and other annotated entities (1):
- SUMO activating enzyme complex, SAE1-UBA2: enables, IDA PMID:15660128

Further genes annotated to more specific terms (6):
- RNF111 (ring finger protein 111)
- CASP8AP2 (caspase 8 associated protein 2)
- SOBP (sine oculis binding protein homolog)
- RNF4 (ring finger protein 4)
- GCNA (germ cell nuclear acidic peptidase)
- SIMC1 (SUMO interacting motifs containing 1)
